# Rigid spine syndrome

Organism: Homo sapiens
Source: Enrichr library Rare Diseases AutoRIF Gene Lists
Set type: genes associated with a disease
Resource: https://amp.pharm.mssm.edu/geneshot/

Genes (43):
- SUCLA2 (succinate-CoA ligase ADP-forming subunit beta)
- DGUOK (deoxyguanosine kinase)
- MYH7 (myosin heavy chain 7)
- FKBP14 (FKBP prolyl isomerase 14)
- RYR2 (ryanodine receptor 2)
- BAG3 (BAG cochaperone 3)
- GAA (alpha glucosidase)
- LARGE1 (LARGE xylosyl- and glucuronyltransferase 1)
- SGCA (sarcoglycan alpha)
- PRKN (parkin RBR E3 ubiquitin protein ligase)
- COL6A2 (collagen type VI alpha 2 chain)
- POMGNT1 (protein O-linked mannose N-acetylglucosaminyltransferase 1 (beta 1,2-))
- RYR1 (ryanodine receptor 1)
- POLG (DNA polymerase gamma, catalytic subunit)
- FKRP (fukutin related protein)
- FKTN (fukutin)
- MTM1 (myotubularin 1)
- CAPN3 (calpain 3)
- TTN (titin)
- LMNA (lamin A/C)
- BCL2 (BCL2 apoptosis regulator)
- POLE (DNA polymerase epsilon, catalytic subunit)
- TPM2 (tropomyosin 2)
- POMT1 (protein O-mannosyltransferase 1)
- C2 (complement C2)
- CRPPA (CDP-L-ribitol pyrophosphorylase A)
- DNM2 (dynamin 2)
- FHL1 (four and a half LIM domains 1)
- DYSF (dysferlin)
- DAG1 (dystroglycan 1)
- NEB (nebulin)
- SELENON (selenoprotein N)
- STAM (signal transducing adaptor molecule)
- HP (haptoglobin)
- MAL (mal, T cell differentiation protein (MAL blood group))
- COL6A3 (collagen type VI alpha 3 chain)
- LAMA2 (laminin subunit alpha 2)
- MMD (monocyte to macrophage differentiation associated)
- RYR3 (ryanodine receptor 3)
- TK2 (thymidine kinase 2)
- COL6A1 (collagen type VI alpha 1 chain)
- C7 (complement C7)
- POMT2 (protein O-mannosyltransferase 2)
